Disease: Intestinal Reperfusion Injury
Species: Rattus norvegicus
Database: Rat Genome Database disease ontology annotations
Description: Adverse functional, metabolic, or structural changes in ischemic tissues resulting from the restoration of blood flow to the intestinal tract, including swelling; hemorrhage; necrosis; and damage from free radicals.
Identifier: DOID:9007755
Synonyms: intestinal ischemia-reperfusion injury
Parent terms: is a Reperfusion Injury; is a Intestinal Ischemia
Evidence codes: IDA direct assay; IEP expression pattern; IMP mutant phenotype; ISO sequence orthology

Genes annotated directly (43):
- Atp5f1d (ATP synthase F1 subunit delta): treatment, IEP PMID:24232000
- Cldn3 (claudin 3): IEP PMID:19929946
- Agt (angiotensinogen): IEP PMID:15001561
- Mir155 (microRNA 155): ISO PMID:30206757
- Crp (C-reactive protein): IEP PMID:17981193
- Serpinc1 (serpin family C member 1): treatment, IEP PMID:21046505
- Hp (haptoglobin): treatment, IEP PMID:11922743
- Lbp (lipopolysaccharide binding protein): IEP PMID:22493902
- Proc (protein C, inactivator of coagulation factors Va and VIIIa): treatment, ISO PMID:15187522
- Serpine1 (serpin family E member 1): IDA PMID:12717359
- Socs1 (suppressor of cytokine signaling 1): treatment, IEP PMID:27538408
- Csf3 (colony stimulating factor 3): treatment, ISO PMID:9117128
- Xdh (xanthine dehydrogenase): treatment, IEP PMID:23010742
- Nos3 (nitric oxide synthase 3): treatment, IDA PMID:16610051
- Nqo1 (NAD(P)H quinone dehydrogenase 1): treatment, IEP PMID:28382390
- Ace (angiotensin I converting enzyme): IEP PMID:15001561
- Hmox1 (heme oxygenase 1): treatment, IEP PMID:19362701
- Ccl2 (C-C motif chemokine ligand 2): IEP PMID:18475188
- Mbl2 (mannose binding lectin 2): severity, ISO PMID:19477015
- Trem1 (triggering receptor expressed on myeloid cells 1): ameliorates, IDA PMID:18091551
- Traf6 (TNF receptor associated factor 6): IEP PMID:27538408
- Nr1h4 (nuclear receptor subfamily 1, group H, member 4): disease progression, IEP PMID:23331901
- Hmgb1 (high mobility group box 1): IEP PMID:22093738
- Rela (RELA proto-oncogene, NF-kB subunit): treatment, IEP PMID:22079846
- Mir21 (microRNA 21): IEP PMID:30309483
- Ppp1r15a (protein phosphatase 1, regulatory subunit 15A): ISO PMID:20965186
- Ahr (aryl hydrocarbon receptor): treatment, IEP PMID:22079846; IEP PMID:37387514
- Il6 (interleukin 6): treatment, IDA PMID:11959089; IEP PMID:22079846
- Cldn1 (claudin 1): IEP PMID:19929946
- Gpt (glutamic--pyruvic transaminase): IEP PMID:16557159
- Cldn5 (claudin 5): IEP PMID:19929946
- Faslg (Fas ligand): treatment, IEP PMID:29170412
- Parg (poly (ADP-ribose) glycohydrolase): treatment, IMP PMID:15791006
- Tnf (tumor necrosis factor): treatment, IEP PMID:22079846
- Nfkbia (NFKB inhibitor alpha): treatment, IEP PMID:22079846
- Vwf (von Willebrand factor): IEP PMID:10365842
- F7 (coagulation factor VII): ISO PMID:22920553
- Cyp1a2 (cytochrome P450, family 1, subfamily a, polypeptide 2): treatment, IEP PMID:22079846
- Icam1 (intercellular adhesion molecule 1): IEP PMID:12095141 | treatment, IEP PMID:22079846
- Jak2 (Janus kinase 2): IMP PMID:22777122
- Cd14 (CD14 molecule): IEP PMID:22493902
- Casp3 (caspase 3): treatment, IEP PMID:23946597
- Casp9 (caspase 9): treatment, IEP PMID:23946597
